Organism: Dictyostelium discoideum
Source: Gene Ontology annotations
Aspect: molecular function
Evidence codes: IBA biological aspect of ancestor; IEA electronic annotation; ISS sequence or structural similarity

Genes annotated directly (1):
- desA (dihydroceramide desaturase): enables, IEA; ISS; IBA

GO term: sphingolipid delta-4 desaturase activity
Catalysis of the reaction: an N-acylsphinganine + 2 Fe(II)-[cytochrome b5] + O2 + 2 H+ = an N-acylsphing-4-enine + 2 Fe(III)-[cytochrome b5] + 2 H2O.
Identifier: GO:0042284
Synonyms: delta-4 sphingolipid desaturase activity
Parent terms: is a oxidoreductase activity, acting on paired donors, with oxidation of a pair of donors resulting in the reduction of molecular oxygen to two molecules of water
